GO term: sugar-phosphatase activity
Species: Pseudomonas aeruginosa PAO1
Database: Gene Ontology annotations
Description: Catalysis of the reaction: sugar phosphate + H2O = sugar + phosphate.
Identifier: GO:0050308
Synonyms: sugar-phosphate phosphatase activity; sugar-phosphate phosphohydrolase activity
Parent terms: is a carbohydrate phosphatase activity
Child terms with annotated genes: fructose 1,6-bisphosphate 1-phosphatase activity (1)
Aspect: molecular function
Evidence codes: IBA biological aspect of ancestor

Genes annotated directly (1):
- PA2067 (hydrolase): enables, IBA

Further genes annotated to more specific terms (1):
- fbp (fructose-1,6-bisphosphatase)
